Organism: Sus scrofa
Source: Gene Ontology annotations
Aspect: molecular function
Evidence codes: IBA biological aspect of ancestor; IEA electronic annotation; ISS sequence or structural similarity

Genes annotated directly (4):
- AAK1 (AP2 associated kinase 1): enables, ISS
- ADAM17 (ADAM metallopeptidase domain 17): enables, IEA; ISS
- JAG1: enables, IEA; IBA
- JAG2: enables, IEA; IBA

Genes annotated directly: enables, IEA (8):
CCN3, CHAC1, CUL3, DTX1, HIF1AN, KCTD10, NCOR2, SNW1

Genes annotated directly: enables, IBA; IEA (7):
DLL1, DLL4, DNER, GALNT11, MEGF10, NOTCH1, TCIM

Genes annotated directly: enables, IBA (7):
ATRNL1 DLK2 DLL3 NOTCH3 SNED1 ATRN NOTCH4

GO term: Notch binding
Binding to a Notch (N) protein, a surface receptor.
Identifier: GO:0005112
Synonyms: N binding; Notch receptor binding
Parent terms: is a signaling receptor binding
